Organism: Xenopus tropicalis
Source: Gene Ontology annotations
Aspect: molecular function
Evidence codes: IBA biological aspect of ancestor; IEA electronic annotation; ISS sequence or structural similarity

Genes annotated directly (3):
- mcu: enables, IEA; IBA
- mcub: enables, IEA
- slc16a12 (solute carrier family 16 member 12): enables, ISS

Further genes annotated to more specific terms (2):
slc17a7 slc17a9

GO term: uniporter activity
Catalysis of the transport of a single molecular species across a membrane; transport is independent of the movement of any other molecular species.
Identifier: GO:0015292
Synonyms: facilitated diffusion carrier; single-species transporter activity
Parent terms: is a secondary active transmembrane transporter activity
Child terms with annotated genes: membrane potential driven uniporter activity (2)
